Znf652 (zinc finger protein 652)
Mus musculus, TFLink, small- and large-scale evidence

Targets (1128):
Stx4a, Gm10722, Gm15217, Zfp189, Fto, Adra1d, Rusc2, Otop1, Hscb, Tmem214, Sgcd, Rxrb, Tmem135, Dis3l, Pde5a, Cdc50b, Zfp24, Tial1, Hmbox1, Gm10308, Lypla1, Unkl, Brms1l, Fam185a, Ttc28,
Slfn3, Mrpl32, Slc20a1, Camsap2, Csnk2b, Tlr2, Aup1, Igsf11, Nck2, Zfp236, Wdpcp, Sgsm2, Spata1, Jdp2, Gmfg, Arpc5, Pls1, Enpp4, N4bp1, Tbl1xr1, Tnfaip1, Lif, Zfp36l2, Tnpo2, Usp5,
Gstz1, Mettl23, Rpap3, Sesn1, Podxl2, Arpc1b, Asap1, Timm22, Dynll1, Trim2, Tmem43, Abhd12, Fermt2, Stx11, Osbpl1a, Kcna3, Bcr, Luc7l3, Nup93, Clint1, Rab3d, Nlgn2, Rhbdl3, St8sia5, Gm11168,
Gabpb1, Zfp871, Tti1, Slc6a8, Maf1, Tacc1, Slc1a2, Tpt1, Tnip1, Kpna3, Slc15a4, D3Ertd751e, Mpc2, Mtco2, Stx16, Plekha1, Ddx6, Ctdp1, Esrrg, Cfap97, Ehmt1, Zfr, Snx8, Cep104, Ajap1,
Snrk, Ptges2, Acvr1, Osbpl2, Arfrp1, Igfbp4, Zfp444, Dchs1, Zc3h7a, Crebrf, Thoc3, Smoc2, Ndufa6, Senp3, Rpl31, Kctd21, Vcpip1, Whrn, Eme2, Psmc6, Snx3, Tmem115, Atp2b1, Pard3, Mbtps1,
Rab8b, Psma2, Kxd1, Sec14l1, Acsl1, Ciao2a, Foxa3, Arhgap42, Pygo2, Mrpl39, Gnaq, Vps50, Slc30a4, Taf9b, Alg12, Pde6d, Slc27a2, Mbnl1, Tex30, Peli1, Fam13c, Gtf2h4, Lamtor2, Pafah2, Tpgs2,
Fam53b, Selenoi, Mier2, Ei24, Gng5, Lrrc1, Sp3, Arfip1, Rgl1, Wasf2, Cdh2, Cep170, Epha5, Aplf, Rfng, Grb10, Tafa5, Syde2, Egr1, Emsy, Mrto4, Rnf114, Mpdz, Txnl1, Tmem132d,
Vezt, Phf14, Kcnma1, Mtmr2, P3h2, Cops7b, Plcb4, Psd3, Gm10719, Chchd7, Mitf, Sdk2, Cacna2d2, Cnnm4, Rnf111, Csnk1a1, Mtarc2, Wtap, Kctd1, Camta1, Plekhm2, Calb2, Rabac1, Ttc39a, Cmas,
Igf2, Chrac1, Bcan, Ccdc163, Krt7, Pld3, Med17, Sntb2, Gbe1, Sema4a, Dock9, Ralgapa2, Phf13, Rrp1b, Chst10, Lmo2, Peds1, Zbtb1, Thrap3, Nudt13, Ado, M6pr, Togaram1, Rpia, H60b,
Cep290, Slc35a1, Tsga10, Hace1, Zfyve1, Snx27, Pld5, Nek6, Ift20, Slc4a2, Dcakd, Ccpg1, Dcps, Ccdc124, Mrps25, Zfp641, Cant1, Myl12b, Tspan18, Foxo3, Zfp260, Eny2, Znfx1, Adgrl3, Otud4,
Smpd3, Llgl1, Pde11a, Gls, Adgre1, Adpgk, Hdhd5, Serpini1, Smg7, Creld2, Mon2, Capn15, Ywhag, Arf4, Fyn, Ccdc92, Slc27a4, Gtpbp2, Pnldc1, Tubgcp3, Zfp777, Tenm1, Adamts19, Plk5, Mtcl2,
Rras, Rnf139, Nnat, Zcchc24, Rims3, Six2, Prcd, Hook3, Kansl1, Emc8, Ppp4r4, Haus6, Dimt1, Sox8, Dnttip1, Cyb561, Srrm2, Syndig1, Kdelr2, Trim59, Ccdc18, Cdc6, Crk, Tcf7l2, Dcaf13,
Nup58, Ptprd, Kctd12, Leng8, Wscd2, Etnk1, Zfp933, Eml6, Slc35b4, Fscn1, Zfp513, Nkpd1, Slc4a4, 4930444P10Rik, Tulp4, Sphk2, Gsk3a, Arl10, Itpr1, Btrc, Cdv3, Neil1, Elob, Hsph1, Msl3,
Kbtbd8, Syt3, Nfkbiz, Ankrd13b, Nova1, Wnk1, Synj2, Actg1, Tmem41b, Aplp1, Guk1, Slc18a3, Gpr108, Cers1, Fam171a1, Mrs2, Mmaa, Prmt7, Dpm2, Pan3, Bend3, Smim30, Ero1b, Zfp451, Sav1,
Tgfbr1, Mkrn1, Cdc25a, Trim39, Srsf5, Hsp90b1, Eef1akmt4, Ddah1, Swt1, Rest, Krr1, Nfkb2, Prdm11, Map2, Cux2, Vrk1, Hlf, Ythdf1, Tmem160, Primpol, Fhad1, Nutf2, Cip2a, Cdk9, Rhot1,
Abcb4, Tmem267, Zbtb43, Zgpat, Rb1, Scaf1, Stau1, Picalm, Kctd20, Sharpin, Tacc3, Lingo1, Mtnd2, Nat8l, Zfp696, Taf11, Otulin, Arv1, Fam171a2, Kcns3, Setd1b, Fzd6, Plek2, Zmat5, Fgf22,
Dusp2, Bhlhe41, Gas7, Thap4, Gnao1, Sephs1, Xpot, Nmt1, Rreb1, Camk2d, Cdc73, Pdcd10, Ino80d, Anapc16, Asic2, Max, Stxbp5, St7, Msh6, Mycl, Snx25, Gm20431, Garem2, Chmp7, Fbxo41,
Gm10717, Slc7a6os, Hps5, Nprl2, Dlgap2, H1f10, Trmt1l, Anks1, Nfatc3, Cdk17, Prss36, Erc1, Ipo13, Bcl2l12, Stam, Crmp1, Phlpp1, Cbln1, Fa2h, Ppm1f, Yars2, Zfp148, Hcfc2, Cep192, Zfp219,
Htra2, Tmpo, 2310022A10Rik, Pum2, Usp48, Chchd4, Pcmt1, Fam193a, Ralgapb, Chrna7, Prpf4, Chkb, Clptm1l, Rce1, Rhno1, Hbp1, Nfib, Cdk5, Hepacam2, Stk31, Papola, Emc1, Impdh1, Uncx, Mxi1,
Ears2, Ttc39d, Golgb1, Dync1i2, Kat2a, Snx9, Dnajb9, Ubqln4, Odc1, Kcnd3, Fbn1, Gadd45b, Pgap6, Desi2, Tmprss12, Agap1, Pdcd6ip, Tmem131, Bub1b, Rdh14, Ndufb9, Cdkl3, Acvr1c, Purg, Adipor1,
Gm10718, Pgls, Lars1, Dnajc17, Blcap, Rnf44, Pde10a, Cnbd2, Fyco1, Pygo1, Nrsn1, Kdm6b, Ube2q1, Fdps, Crocc, Zbtb44, Ascc1, Stim2, Uggt2, Ddx23, Qser1, Xxylt1, Ppp2r5a, Fiz1, Man1a2,
Arf1, Rgl2, 3110082J24Rik, Snapc3, Pom121, Tapt1, Usp42, Prmt6, Pnkd, Tle3, Gm43738, Dsel, Atg4a, Birc5, Map3k8, Cacna1h, Huwe1, Mbd3, Klc1, Tamm41, P3h4, Mapkap1, Alyref2, Rab3ip, Helz,
Tubd1, Slc4a3, Ptgfrn, Clock, Oxr1, Acad8, Sycp1, Fbxo9, Elfn2, Ankrd17, Nab1, Tmed2, Gps1, Agps, Ifrd1, Upp2, Hnrnpa2b1, Rbm17, Marchf5, Plxnb1, Ppp2r5e, Dok6, Uqcr10, Prkacb, Uba2,
Ca11, Dagla, Ark2c, Snx10, Ermp1, Fgfr3, Smyd2, Psmd3, Zbtb25, Ttc13, Rpgrip1l, Rnf170, Tpr, Pdik1l, Slc9a8, Tdrd5, Set, Gins1, Des, Zfp213, Itsn1, Nrk, Arglu1, Tmcc3, Far1,
Nop14, Htra3, Dnajc6, N4bp2l2, Rc3h2, Tmem263, Ncln, Ctbp2, Gid4, Anks1b, Glis3, Cgas, Rasef, Rab35, 2610042L04Rik, Klhl8, Fgd6, Dzip3, Tmem129, Tmem147, Lpar3, Luc7l, Rhbdd2, Ranbp17, Ndufv2,
Usp13, Acbd5, Sclt1, Brdt, Zfand5, Irx2, Gfra4, Pde4dip, Gpc1, Cdca3, Lepr, Zdhhc21, Rasd2, Ahsa1, Tnfaip3, Trpc3, Arap1, Gtf2e2, Cic, Crtac1, Ptp4a2, Cnot2, Zfas1, Sdhaf2, Mrpl45,
Smoc1, Arhgap44, Klf13, Tpst2, Ikbke, Abhd10, Map3k10, Xkr6, Ube3a, Gm9945, Timcc, Yjefn3, Klhl28, Sec61a1, Hspa13, Ssx2ip, Atp23, H2-T10, Ctdspl, Usf3, Rc3h1, Cep128, Wbp2, Tmtc3, Gdpd5,
Gatad2a, Adam19, Xylt2, Zcchc8, Amfr, Wdfy1, Gspt1, P4ha3, Card10, Cryzl1, Bmi1, Vps54, Sh2b3, Gtf2ird2, Ubac1, Mgll, Stx1b, Lrwd1, Sppl3, Slc12a5, Pa2g4, Prkd3, Zbtb12, 3110070M22Rik, Ppp6c,
Lrp6, Btbd6, Kif20b, Elavl2, Ints9, Chek2, Capn5, Fam193b, Akirin2, Grk4, Tcerg1l, Nudt6, Zhx3, Tub, Denr, Xpo1, Npffr1, Ppme1, Aldh16a1, Ncoa5, Brd3, Rpl8, Pgk1, Mrpl50, Crtc1,
Mtmr7, Fkbp8, Nrde2, Fgf9, Dab2ip, Fam234b, Spock1, Nsun2, Smim13, Unk, Gdf1, Senp2, Stradb, Iftap, Tnnt1, Sipa1l3, Usp40, Bcat1, Adss1, Pex5l, Zfp369, Qtrt2, Fbxo46, Vars2, Atpsckmt,
Abr, Nfkbia, Slc31a2, Kcnn2, Tarbp2, Vstm4, Txndc12, Atp5f1e, Slc25a33, Usp4, Zdhhc17, Sft2d2, Ralbp1, Entpd5, Noc2l, Dhx33, Rangap1, Rbl2, Scrib, Zfc3h1, Nsd3, Ccl3, Ap2s1, Shisa8, Gja3,
Slc2a3, Srgap1, Phf12, Golga5, Atg4b, Ston2, Jmjd6, Actr3, Wdr4, Slc30a5, Fkbp10, Mme, Flvcr1, Cpeb3, Xpo6, Cfap20dc, 1110004F10Rik, Fam131b, Gtf2i, Sec11c, Dhx8, Plagl2, Timm21, Col19a1, Cdk19,
Polr3e, Srprb, Polg, Abhd17a, Thyn1, Thap2, Inpp5k, Rab5c, Rogdi, Scaf4, Faf1, Khdrbs1, Zzz3, Lats1, Ss18, Ndc1, Katnal1, Ncoa2, Smg1, Dffa, Colec12, Atp1b1, 9430015G10Rik, Zfp318, Wdr5,
Gm19684, Gm21738, Serbp1, Arhgap22, Ypel3, Ncald, Tfeb, Cct5, Rapgef2, Tmed5, Sympk, Morf4l1, Dcp1b, Nemp1, Adamts8, Mthfr, Kbtbd7, Scara3, Strbp, Srsf9, Gm10715, Rprd1b, Mcl1, Naa30, Nrxn1,
Setd6, Pofut1, Rab29, Zdhhc8, Chmp4b, Btf3l4, Rasgrf2, Slc39a7, Med16, Cspg5, Dlgap1, Tbc1d10b, Matr3, Gbp2, Cers2, Ifrd2, Slc22a5, Mmachc, Zic4, Zfyve19, Ndufab1, Polm, Ormdl3, Cilk1, Gm27021,
Nfxl1, Rad18, Ptprm, Psmd10, Zfp382, Rnf26rt, Atp7b, Rflna, Cox4i1, Glrx2, Erp44, Wfdc3, Tsku, Mturn, Sfi1, Myb, Dazap1, Fgfr2, Clk2, Exoc6b, Gm37988, Ubqln1, Kmt2b, Trim44, Crbn,
Rexo2, Zc3h15, Plag1, Wdfy2, Casz1, Fhl4, Ctcf, Cdip1, Nox4, Alkbh4, Gm10720, Rab14, Cpm, Ppp2r5b, Zw10, Bambi, Wbp4, Cyp46a1, Rsad2, Tes, Srrm1, Ap2m1, Tmem11, Lsm14a, Adipor2,
Wrnip1, Gtf2h1, Invs, Azi2, Cacna2d1, Pemt, Nedd8, Gpank1, R3hcc1l, Epc2, Akap10, Ablim2, Tspan14, Irf3, Ralgds, Mapk1ip1, Lcorl, Vldlr, Dgcr8, Sdccag8, Prcc, Patl1, Ptdss2, Gbp5, Prex2,
Nufip1, Sar1a, Rpl18, Ccdc191, Cdca4, Heyl, Gm7008, Lair1, Tmcc2, Pak2, Med26, Bod1, Ubxn2a, Kdm1a, Notch1, Rbm6, Dr1, Snrpa1, Psmd14, Sos2, Ppp3cb, Gmpr2, Dop1a, Afg2a, Ahctf1,
Slc38a2, Acap3, Hcn3, Ccdc146, Gatb, Adam17, Etfdh, Irf2bp1, Setmar, Septin9, Mlf1, Nod2, Asns, Pih1d1, Trak2, Aak1, Cdkn2aip, Nhlrc3, Vdac3, Cdc34, Aamp, Ankrd34b, Glcci1, Cyb561d2, AW554918,
Fzd9, Actb, Tprg1l, Phyhipl, Ap5b1, Rnf38, Sirt2, Nhs, Abcf2, Epn1, Tmub1, Prdm15, Zfp580, Rnf128, Zfp637, Ap5s1, Dusp22, Cdc26, Uhrf1, Ppp2r2d, Aff2, Sf3b2, Odr4, Timm13, Slc35f3,
Calcoco1, Tmem183a, Mtnap1, Tgfbrap1, Zfand3, Aga, Kbtbd2, Tmbim1, Glyr1, Birc3, Abcd3, Srr, Fem1a, Gorasp2, Crip2, Casp3, Slc39a14, Ino80, Dusp26, Josd1, Fam20c, Fbxw11, Josd2, Rell1, Unc80,
Cibar1, Nfkbib, Fkbp4, Usp35, Pds5a, Rab1a, Thrb, Ly6h, Proser1, Ric8b, Fhip2a, Pierce2, Glrb, Shisa7, Rps19bp1, Npdc1, Calr3, Foxred2, Clcn6, Pdss1, Fgd5, Pusl1, Rcan2, Fras1, Otud3,
Apba3, Snx1, Bbof1, Macroh2a1, Rasal3, Sprtn, Fbrsl1, Alg11, Zfp787, Wrap73, Smarcal1, Ahdc1, Aatf, Usf2, Asxl1, Crebl2, Rps8, Wrn, Mn1, Ubfd1, Tsr1, Tnf, Trps1, Tatdn1, Hfm1,
Crtc2, Rnf103, Zfp664, Cmtm6, Mrpl34, Zdhhc14, C2cd3, Atpaf2, Vipas39, Ubr4, Fgf3, Kpna1, Naa15, Cftr, Cnot4, Apbb2, Mrpl48, Dennd1a, Gpalpp1, Ece2, Arhgap29, Phtf1, Ube3c, Popdc1, Banp,
Cnot1, Clpb, Rpl11
